microRNA set: positive regulation of mitochondrial calcium ion concentration (GO:0051561)
Species: Rattus norvegicus
Database: miEAA, GO Annotations indirect mature

microRNAs (3):
- rno-miR-145-5p
- rno-miR-181a-5p
- rno-miR-218a-5p
